# negative regulation of chronic inflammatory response

Organism: Bos taurus
Source: Gene Ontology annotations
Aspect: biological process
Evidence codes: IEA electronic annotation

Any process that stops, prevents, or reduces the frequency, rate, or extent of a chronic inflammatory response.

Genes annotated directly (1):
- TNFAIP3 (TNF alpha induced protein 3): involved in, IEA

Identifier: GO:0002677
Synonyms: down regulation of chronic inflammatory response; down-regulation of chronic inflammatory response; downregulation of chronic inflammatory response
Parent terms: is a regulation of chronic inflammatory response; is a negative regulation of inflammatory response
Regulates: negatively regulates chronic inflammatory response
